Set: LGR4
Species: Homo sapiens
Database: Enrichr library Enrichr Submissions TF-Gene Coocurrence
Set type: genes that most often occur with a transcription factor in gene lists submitted by users
Resource: http://amp.pharm.mssm.edu/Enrichr

Genes (299):
SEMA3C, ATP1B1, ASS1, LDLR, KLF6, GPC4, ITGB8, HHAT, DDAH1, SOX9, CAV1, CDH2, TNS1, AURKB, TEAD1, PTN, ALCAM, EPHA2, HES1, VLDLR, CCN2, PBX1, CD9, CALD1, SDC1,
APOE, SGK1, SERPINE2, FADS1, NOTCH2, DPYSL2, CDKN1A, NAV2, CNN3, TINAGL1, ADD3, DLC1, ABCA1, KLF9, COL4A1, PTPRF, SESN3, ITPR2, KITLG, PDK4, LGALS3BP, LRIG3, SOCS2, EFNA5, PERP,
FN1, FNDC3B, FAT1, SMIM29, CELSR1, ITM2C, ENPP2, SLC16A1, BCL2, TRIM2, PAM, AHNAK, AMOTL2, INSIG1, ARHGAP29, CDKN1C, ARHGAP42, TNS3, GDF15, ITGAV, CCN1, ANK3, SORL1, ANXA2, CADPS2,
RORA, MYO10, PMP22, PIK3R3, EPS8, FGFR2, MEIS2, CCND2, IGFBP4, SERPINB8, SORBS2, SEMA6D, TXNIP, TGFB2, FZD7, ROBO1, IGFBP5, DNPEP, NEDD9, ALDH1A1, HTRA1, PRKCA, PKN1, TRIB2, PXDN,
SPP1, PTPN14, IGFBP3, CXCL12, DUSP6, TGM2, PRNP, PTPN13, DDR2, SLC4A4, SLC40A1, EGLN3, TRPS1, PDLIM5, CPE, SLC38A2, COL5A2, DUSP4, VCAN, MGLL, DAB2, FBN2, LAMC1, NCOA3, SDC4,
GJA1, PLK2, ARL4C, COL1A1, PCDH7, PLPP3, ADGRL2, ADAMTS1, POLR1G, JUN, IQGAP2, VIM, GRB10, PLAT, HIF1A, ZEB2, FZD9, ELL2, NRIP1, VEGFA, TCF7L2, LIFR, PDPK1, CTDSP2, GSN,
HOOK1, NRP2, TGFBI, EPHX1, LPAR1, AHR, MT2A, DUSP1, ABLIM1, FANCA, RGS2, ANTXR1, COL4A2, TNC, NDRG1, ARID5B, DDIT4, CITED2, PSD3, MYOF, CEMIP2, PALLD, LPP, MYLK, TOP2A,
FGFR1, EPAS1, RHOBTB3, PCDHB16, NT5E, EDNRB, SLC7A2, PSAT1, BHLHE40, EMP1, MET, RETREG1, SELENOP, SLC2A1, RND3, CHEK2, PTGFRN, IRS1, KANK1, EPHA4, MME, LTBP1, CADM1, PRKCSH, SLC7A11,
ATP2B4, ABAT, SLC1A3, ID3, FSTL1, HMGCS1, KIAA1217, SFRP1, SULF2, CA2, KLF4, ID1, NFIB, NREP, FOS, MKI67, ID2, WWTR1, PAPSS2, MGST1, ATF3, FERMT2, LMO7, HOOK2, THBS1,
MTUS1, FLNB, CCND1, SDC2, ELOVL6, DST, EGR1, COL18A1, PMEPA1, JAG1, GLUL, PTCH1, TGFBR3, NFIA, VSIG2, FOXO1, NIBAN1, DSP, MLF2, EGFR, WNT5A, TENT5A, PLOD2, PIGU, LRIG1,
CRIM1, TNFRSF21, AKAP12, ATP8B1, ZFP36L1, TSC22D1, FBN1, PDGFC, RAB31, CD44, PDZRN3, ITGB5, MATN2, LIMCH1, SOX4, DEPTOR, DHRS3, ERRFI1, PTP4A3, MYO1B, CDC42EP3, ACTA2, PIK3R1, CDH1, LIMA1,
SPARC, F3, BCAR3, TIMP3, CXCL10, ITGA6, CDK6, COL5A1, IGF1R, EMP2, CYP1B1, FHL2, RHOB, EFNB2, PRSS23, PHLDA1, LAMB1, MARCKS, TPM1, MEST, BTG2, CLU, SRGAP1, NRP1
